Organism: Gallus gallus
Source: Gene Ontology annotations
Aspect: molecular function
Evidence codes: IBA biological aspect of ancestor; IEA electronic annotation

Genes annotated directly (4):
- PYROXD1 (pyridine nucleotide-disulphide oxidoreductase domain 1): enables, IEA
- GATSL3 (GATS protein like 3): enables, IEA
- GMPPA (GDP-mannose pyrophosphorylase A): enables, IEA
- A0A8V0Y3Y6: enables, IBA

Further genes annotated to more specific terms (51):
SYT10 TMEM63B SYT13 GLTP XPC PARK7 TRPV4 A0A8V0XL70 RAD23B XRCC2 RAB7A A0A8V1AB59 MICU2 SYT7 EFHB PICK1 GCN1 NDUFS2 A0A8V0XKC1 SYT8 ICA1 MICU1 SYT15 RAD51C MSH3
MSH2 PELO PMS2 SYT9 MICU3 RAD51D SYT17 MLH1 EFHD1 DMC1 RAD51 TMEM63C ARFIP2 ERCC6 PMS1 SYT4 RILP XRCC3 SYT6 SYT1 SGF29 RAD51B MSH6 SYT11 EFHD2
PKD2L1

GO term: molecular sensor activity
Binding to a molecule and eliciting a change in the protein's activity in response to the intracellular level of that molecule.
Identifier: GO:0140299
Synonyms: small molecular sensor activity; small molecule sensing activity
Parent terms: is a molecular function regulator activity
Child terms with annotated genes: osmosensor activity (4); oxygen sensor activity (2); lipid sensor activity (3); membrane curvature sensor activity (3); DNA damage sensor activity (19); metal ion sensor activity (18); stalled ribosome sensor activity (2)
